Organism: Homo sapiens
Source: Harmonizome dataset CTD Gene-Chemical Interactions
Set type: chemical
Association: gene-chemical associations by manual literature curation
Measurement: association by literature curation

Genes (150):
- ABCF1 (ATP binding cassette subfamily F member 1)
- ACBD3 (acyl-CoA binding domain containing 3)
- ACOT9 (acyl-CoA thioesterase 9)
- ALDH5A1 (aldehyde dehydrogenase 5 family member A1)
- ANP32AP1 (acidic nuclear phosphoprotein 32 family member A pseudogene 1)
- AP2A1 (adaptor related protein complex 2 subunit alpha 1)
- ARHGAP1 (Rho GTPase activating protein 1)
- ARIH1 (ariadne RBR E3 ubiquitin protein ligase 1)
- ARPC3 (actin related protein 2/3 complex subunit 3)
- ARPP19 (cAMP regulated phosphoprotein 19)
- ATAD3A (ATPase family AAA domain containing 3A)
- ATP2B1 (ATPase plasma membrane Ca2+ transporting 1)
- BAD (BCL2 associated agonist of cell death)
- BAX (BCL2 associated X, apoptosis regulator)
- BCAR1 (BCAR1 scaffold protein, Cas family member)
- BCL2 (BCL2 apoptosis regulator)
- BZW1 (basic leucine zipper and W2 domains 1)
- CALD1 (caldesmon 1)
- CALU (calumenin)
- CASP3 (caspase 3)
- CAVIN3 (caveolae associated protein 3)
- CC2D1B (coiled-coil and C2 domain containing 1B)
- CKAP5 (cytoskeleton associated protein 5)
- CLIP1 (CAP-Gly domain containing linker protein 1)
- COA6 (cytochrome c oxidase assembly factor 6)
- COASY (Coenzyme A synthase)
- COPS2 (COP9 signalosome subunit 2)
- COPS3 (COP9 signalosome subunit 3)
- COX6C (cytochrome c oxidase subunit 6C)
- CPT1A (carnitine palmitoyltransferase 1A)
- CRIP2 (cysteine rich protein 2)
- CRYZ (crystallin zeta)
- CSDE1 (cold shock domain containing E1)
- CSTB (cystatin B)
- DCAF7 (DDB1 and CUL4 associated factor 7)
- DCTN2 (dynactin subunit 2)
- DDX19B (DEAD-box helicase 19B)
- DDX50 (DExD-box helicase 50)
- DECR2 (2,4-dienoyl-CoA reductase 2)
- DHX8 (DEAH-box helicase 8)
- DNAJB11 (DnaJ heat shock protein family (Hsp40) member B11)
- DPP3 (dipeptidyl peptidase 3)
- DRD1 (dopamine receptor D1)
- DRD2 (dopamine receptor D2)
- DRD3 (dopamine receptor D3)
- DYNC1I2 (dynein cytoplasmic 1 intermediate chain 2)
- DYNC1LI2 (dynein cytoplasmic 1 light intermediate chain 2)
- EEF1A1 (eukaryotic translation elongation factor 1 alpha 1)
- EEF1A2 (eukaryotic translation elongation factor 1 alpha 2)
- EIF1 (eukaryotic translation initiation factor 1)
- EIF4A2 (eukaryotic translation initiation factor 4A2)
- EXOC8 (exocyst complex component 8)
- FAF2 (Fas associated factor family member 2)
- FAH (fumarylacetoacetate hydrolase)
- FKBP8 (FKBP prolyl isomerase 8)
- FLYWCH2 (FLYWCH family member 2)
- FMR1 (fragile X messenger ribonucleoprotein 1)
- GALK1 (galactokinase 1)
- GANAB (glucosidase II alpha subunit)
- GGH (gamma-glutamyl hydrolase)
- GLRX (glutaredoxin)
- GMPPB (GDP-mannose pyrophosphorylase B)
- GPX4 (glutathione peroxidase 4)
- GSN (gelsolin)
- GTPBP4 (GTP binding protein 4)
- HIBCH (3-hydroxyisobutyryl-CoA hydrolase)
- HINT2 (histidine triad nucleotide binding protein 2)
- HK1 (hexokinase 1)
- HMGA1 (high mobility group AT-hook 1)
- HMOX1 (heme oxygenase 1)
- HNRNPCL1 (heterogeneous nuclear ribonucleoprotein C like 1)
- HNRNPUL2 (heterogeneous nuclear ribonucleoprotein U like 2)
- IGF2BP3 (insulin like growth factor 2 mRNA binding protein 3)
- IPO9 (importin 9)
- IQGAP3 (IQ motif containing GTPase activating protein 3)
- JPT2 (Jupiter microtubule associated homolog 2)
- LETM1 (leucine zipper and EF-hand containing transmembrane protein 1)
- LTA4H (leukotriene A4 hydrolase)
- MAK16 (MAK16 homolog)
- MAN1B1 (mannosidase alpha class 1B member 1)
- MAP1B (microtubule associated protein 1B)
- MAP2K2 (mitogen-activated protein kinase kinase 2)
- METAP2 (methionyl aminopeptidase 2)
- MTOR (mechanistic target of rapamycin kinase)
- NCAPH (non-SMC condensin I complex subunit H)
- NCEH1 (neutral cholesterol ester hydrolase 1)
- NDUFB5 (NADH:ubiquinone oxidoreductase subunit B5)
- NELFE (negative elongation factor complex member E)
- NFU1 (NFU1 iron-sulfur cluster scaffold)
- NIPSNAP1 (nipsnap homolog 1)
- NUBP2 (NUBP iron-sulfur cluster assembly factor 2, cytosolic)
- NUFIP2 (nuclear FMR1 interacting protein 2)
- NUP155 (nucleoporin 155)
- PALLD (palladin, cytoskeletal associated protein)
- PAWR (pro-apoptotic WT1 regulator)
- PDS5A (PDS5 cohesin associated factor A)
- PICALM (phosphatidylinositol binding clathrin assembly protein)
- PIN1 (peptidylprolyl cis/trans isomerase, NIMA-interacting 1)
- POTEKP (POTE ankyrin domain family member K, pseudogene)
- PPIL3 (peptidylprolyl isomerase like 3)
- PPP2CB (protein phosphatase 2 catalytic subunit beta)
- PRAF2 (PRA1 domain family member 2)
- PRKAR1A (protein kinase cAMP-dependent type I regulatory subunit alpha)
- PRKCA (protein kinase C alpha)
- PRPF4 (pre-mRNA splicing tri-snRNP complex factor PRPF4)
- PRPSAP1 (phosphoribosyl pyrophosphate synthetase associated protein 1)
- PYM1 (PYM1 exon junction complex associated factor)
- RAB3GAP1 (RAB3 GTPase activating protein catalytic subunit 1)
- RAF1 (Raf-1 proto-oncogene, serine/threonine kinase)
- RANBP2 (RAN binding protein 2)
- RBM39 (RNA binding motif protein 39)
- REEP5 (receptor accessory protein 5)
- RFC4 (replication factor C subunit 4)
- RHOB (ras homolog family member B)
- RMND5A (required for meiotic nuclear division 5 homolog A)
- RNF40 (ring finger protein 40)
- ROCK2 (Rho associated coiled-coil containing protein kinase 2)
- RPA2 (replication protein A2)
- RPS28 (ribosomal protein S28)
- RPS6KA3 (ribosomal protein S6 kinase A3)
- SEPTIN11 (septin 11)
- SKIC3 (SKI3 subunit of superkiller complex)
- SLC22A1 (solute carrier family 22 member 1)
- SLC25A10 (solute carrier family 25 member 10)
- SMARCA5 (SNF2 related chromatin remodeling ATPase 5)
- SMS (spermine synthase)
- SNCG (synuclein gamma)
- SNRPE (small nuclear ribonucleoprotein polypeptide E)
- SNW1 (SNW domain containing 1)
- SNX1 (sorting nexin 1)
- SNX2 (sorting nexin 2)
- SPDL1 (spindle apparatus coiled-coil protein 1)
- SRI (sorcin)
- SRP19 (signal recognition particle 19)
- SRP68 (signal recognition particle 68)
- SRPRA (SRP receptor subunit alpha)
- STAT1 (signal transducer and activator of transcription 1)
- STXBP1 (syntaxin binding protein 1)
- SWAP70 (switching B cell complex subunit SWAP70)
- SYVN1 (synoviolin 1)
- TIMCC (TIM double twin CX3C motif chaperone)
- TMA7 (translation machinery associated 7 homolog)
- TMED4 (transmembrane p24 trafficking protein 4)
- TOP1 (DNA topoisomerase I)
- TSNAX (translin associated factor X)
- TSR2 (TSR2 ribosome maturation factor)
- UAP1 (UDP-N-acetylglucosamine pyrophosphorylase 1)
- UGT1A7 (UDP glucuronosyltransferase family 1 member A7)
- VPS45 (vacuolar protein sorting 45 homolog)
- WDHD1 (WD repeat and HMG-box DNA binding protein 1)

Set: tetrahydropalmatine
A berberine alkaloid obtained by formal addition of two molecules of hydrogen to the pyridine ring of palmatine. (Chemical Entities of Biological Interest Ontology, CHEBI_16563)
Link: http://ctdbase.org/detail.go?type=chem&acc=C014215
